Set: Thromboangiitis Obliterans
Species: Homo sapiens
Database: Enrichr library DisGeNET
Set type: genes associated with a disease
Resource: https://www.disgenet.org

Genes (48):
- NR3C1 (nuclear receptor subfamily 3 group C member 1)
- TGFB2 (transforming growth factor beta 2)
- CD40 (CD40 molecule)
- IL6 (interleukin 6)
- HLA-DRB1 (major histocompatibility complex, class II, DR beta 1)
- CD14 (CD14 molecule)
- HPSE (heparanase)
- PTPRC (protein tyrosine phosphatase receptor type C)
- CXCL8 (C-X-C motif chemokine ligand 8)
- VCAM1 (vascular cell adhesion molecule 1)
- ST3GAL5 (ST3 beta-galactoside alpha-2,3-sialyltransferase 5)
- ICAM1 (intercellular adhesion molecule 1)
- IGF1 (insulin like growth factor 1)
- TSHR (thyroid stimulating hormone receptor)
- F2 (coagulation factor II, thrombin)
- AGER (advanced glycosylation end-product specific receptor)
- FABP4 (fatty acid binding protein 4)
- IL1RN (interleukin 1 receptor antagonist)
- SELE (selectin E)
- PDCD4 (programmed cell death 4)
- TNF (tumor necrosis factor)
- RNU1-1 (RNA, U1 small nuclear 1)
- BCL2 (BCL2 apoptosis regulator)
- FOXP1 (forkhead box P1)
- CSF1 (colony stimulating factor 1)
- MICA (MHC class I polypeptide-related sequence A)
- IL1A (interleukin 1 alpha)
- PRRC2A (proline rich coiled-coil 2A)
- CD44 (CD44 molecule (IN blood group))
- PRRT2 (proline rich transmembrane protein 2)
- IL1B (interleukin 1 beta)
- MMP3 (matrix metallopeptidase 3)
- STAT1 (signal transducer and activator of transcription 1)
- RBM45 (RNA binding motif protein 45)
- ST8SIA1 (ST8 alpha-N-acetyl-neuraminide alpha-2,8-sialyltransferase 1)
- UCN (urocortin)
- MIR21 (microRNA 21)
- HLA-DPB1 (major histocompatibility complex, class II, DP beta 1)
- SLC38A2 (solute carrier family 38 member 2)
- VEGFA (vascular endothelial growth factor A)
- LINC01193 (long independently transcribed non-coding RNA 1193)
- PTGS2 (prostaglandin-endoperoxide synthase 2)
- CD34 (CD34 molecule)
- SAT2 (spermidine/spermine N1-acetyltransferase family member 2)
- MT-CO2 (mitochondrially encoded cytochrome c oxidase II)
- IFNG (interferon gamma)
- CRHR1 (corticotropin releasing hormone receptor 1)
- CXCL10 (C-X-C motif chemokine ligand 10)
